GLOD4
Homo sapiens, miEAA, miRTarBase mature

microRNAs (5):
- hsa-miR-10a-5p
- hsa-miR-10b-5p
- hsa-miR-122-5p
- hsa-miR-92a-3p
- hsa-miR-92b-3p
